Gene list: RYBP/YAF2-PRC1 COMPLEXES IN CELL DIVISION
Species: Homo sapiens
Database: Enrichr library CM4AI U2OS Protein Localization Assemblies
Set type: subunits of a protein complex or assembly
Resource: https://cm4ai.org/

Genes (17):
FBRS, L3MBTL2, YAF2, RING1, PCGF3, BHLHE22, RPS6KA6, PCGF1, FBRSL1, BCOR, PCGF5, RYBP, AUTS2, GPATCH2L, GPATCH2, RP9, ACBD6
